Organism: Homo sapiens
Source: Orphanet rare diseases and associated genes

Associated genes (1):
- RMRP (RNA component of mitochondrial RNA processing endoribonuclease): disease-causing germline mutation(s), PMID:22420014

Disease: Cartilage-hair hypoplasia
A rare chondrodysplasia characterized by disproportional small stature due to metaphyseal lesions associated with fine slow growing hair.
Identifier: ORPHA:175
Parent terms: is a Multiple metaphyseal dysplasia; is a Ectodermal dysplasia syndrome; is a Syndromic genetic disorder with strabismus; is a Rare disorder with pigmented sclera; is a Immuno-osseous dysplasia; is a Syndromic disorder with strabismus
